Gene list: CEPT1
Species: Homo sapiens
Database: Harmonizome dataset Pathway Commons Protein-Protein Interactions
Description: choline/ethanolamine phosphotransferase 1. Cholinephosphotransferase catalyses the final step in the synthesis of phosphatidylcholine by the transfer of phosphocholine from CDP-choline to diacylglycerol. The synthesis of phosphatidylethanolamine by ethanolaminephosphotransferase occurs using an analogous reaction. This gene codes for a choline/ethanolaminephosphotransferase. The protein can synthesize either choline- or ethanolamine- containing phospholipids. Two alternatively spliced transcripts encoding the same isoform have been identified. [provided by RefSeq, Jul 2008] (NCBI Entrez Gene Database, 10390)
Link: http://www.ncbi.nlm.nih.gov/gene/10390
Set type: interacting protein
Association: protein-protein associations from low-throughput or high-throughput protein-protein interaction data
Measurement: association by data aggregation

Genes (557):
AASS, ABCB7, ABHD12, ACOT8, ACTB, ACTL6A, ADRM1, AFG3L2, AGK, AIFM1, AKAP8, AKAP8L, ALDH18A1, ALDH1B1, ALG1, ALYREF, AP1G1, ARCN1, ARF4, ARHGEF2, ARL1, ARL8A, ASPH, ASS1, ATP1A1,
ATP1B3, ATP2A2, ATP5F1A, ATP5F1C, ATP5F1D, ATP5MF, ATP5MG, ATP5MK, ATP5PB, ATP5PD, ATP5PF, ATP5PO, ATXN10, ATXN2L, AUP1, AURKB, BAG2, BAX, BCAP31, BCR, BSG, BZW1, C1QBP, C3, CAD,
CALM1, CANX, CCDC124, CCDC47, CCDC85C, CCN1, CCT2, CCT3, CCT4, CCT5, CCT6A, CCT7, CCT8, CDC42EP1, CDIPT, CDK1, CFL1, CHCHD3, CHCHD6, CHD4, CHP1, CHTF18, CLN6, CLPB, CLPP,
CLPX, CLTA, COPA, COPB1, COPG1, COPG2, COX17, COX4I1, COX5A, COX6C, COXFA4, CPT2, CSE1L, CYB5B, CYB5R3, DAD1, DARS1, DDB1, DDOST, DDX1, DDX20, DDX3X, DDX52, DDX6, DHCR7,
DHRS7, DHRS7B, DHX15, DIMT1, DNAJA1, DNAJA2, DNAJA3, DNAJA4, DNAJB1, DNAJB11, DNAJB6, DNAJC11, DNAJC7, DPM1, DYNC1H1, ECPAS, EEF1B2, EEF1G, EEF2, EFTUD2, EIF2S1, EIF3B, EIF3E, EIF3H, EIF3I,
EIF4A1, EIF4ENIF1, ELAVL1, ELOB, ELOC, ELP1, EMD, EP400, EPHX1, EPRS1, ERCC3, ERLIN2, ERP44, ESYT2, ETFA, FAF2, FAM162A, FAM186B, FANCD2, FANCI, FAR1, FBL, FBXW7, FBXW8, FKBP8,
FOXK1, FOXK2, GANAB, GATAD2A, GCDH, GCN1, GID8, GIGYF1, GLUD1, GNB3, GTF2I, GTF3C1, GTF3C2, GTF3C3, GTF3C4, GTF3C5, GTF3C6, H2BC13, HACD3, HACL2, HADHA, HADHB, HASPIN, HAX1, HDAC1,
HDAC2, HEATR1, HELLS, HIGD1A, HM13, HNRNPA0, HNRNPD, HNRNPDL, HNRNPF, HNRNPH1, HNRNPK, HNRNPM, HSD17B12, HSP90AA1, HSP90AB1, HSPA4, HSPA4L, HSPA6, HSPB1, HSPBP1, HSPD1, HSPH1, HUWE1, HYOU1, IARS1,
IDH3A, IDH3B, IDH3G, IFIH1, IGF2BP1, IGF2BP2, IMMT, IMPDH2, IPO13, IPO4, IPO7, IPO9, IQGAP2, IQGAP3, IRAK1, IRS4, KDELR2, KPNA2, KPNA4, KPNB1, KRTCAP2, LAGE3, LAMP1, LARS1, LETM1,
LMAN1, LMAN2, LMNA, LONP1, LRPPRC, LYPLAL1, LZTR1, M6PR, MAD2L1, MAGED1, MAGED2, MAIP1, MAPKAP1, MARS1, MAT2A, MAX, MBD3, MCM7, MGME1, MICOS13, MLF2, MLLT11, MMS19, MOGS, MRPS22,
MRPS34, MSH2, MSH3, MSH6, MTA1, MTA2, MTHFD2, MYBBP1A, MYC, MYO5C, MYO9A, MYO9B, NAP1L1, NDUFA13, NDUFA5, NDUFA8, NDUFAF3, NDUFAF4, NDUFS1, NDUFS2, NDUFS3, NDUFS7, NEK9, NIPSNAP1, NOMO3,
NONO, NOP56, NUCLEOLIN, NUP133, NUP153, NUP205, NUP93, OAT, OSBPL8, OSGEP, P4HA1, PABPC1, PARP1, PCBP1, PCBP2, PCNA, PCYOX1, PELO, PGRMC1, PGRMC2, PHB1, PHB2, PHGDH, PI4KA, PLA2G4A,
PLK1, PLOD3, PNKD, POLD1, POLDIP2, POLE, POLR2A, POLR2B, POLR2H, PPP1CA, PPP2CA, PPP2CB, PPP2R1A, PPP2R1B, PPP2R5C, PPP2R5E, PPP6C, PPP6R3, PPT1, PRKDC, PRPF6, PRPF8, PSMA1, PSMA2, PSMA3,
PSMA4, PSMA5, PSMA7, PSMB1, PSMB3, PSMB4, PSMB5, PSMC1, PSMC2, PSMC3, PSMC4, PSMC5, PSMC6, PSMD2, PSMD3, PSMD4, PSMD6, PSME4, PTGES2, PTPN14, PTRH2, RAB10, RAB11A, RAB14, RAB1B,
RAB21, RAB5C, RAB6A, RAB7A, RAD23A, RAF1, RANBP1, RANBP2, RANBP9, RARS1, RBBP4, RBBP7, RCN2, RFC2, RFC3, RFC5, RFT1, RHBDD2, RNGTT, RNH1, RPL12, RPL13, RPL15, RPL17, RPL18,
RPL19, RPL21, RPL22, RPL23, RPL23A, RPL24, RPL26, RPL27, RPL29, RPL3, RPL31, RPL35, RPL36, RPL4, RPL5, RPL6, RPL7, RPL8, RPLP0, RPLP1, RPLP2, RPN1, RPN2, RPP30, RPS14,
RPS27, RPS28, RPS3A, RPS4X, RPS6, RPS7, RPSA, RUVBL1, RUVBL2, S100A11, SACM1L, SARS1, SCAMP3, SCO2, SDF2L1, SDF4, SDHA, SEC22B, SEC61A1, SEC61B, SERBP1, SF3B3, SFXN1, SHOC2, SKP1,
SLC16A1, SLC1A5, SLC25A1, SLC25A10, SLC25A11, SLC25A12, SLC25A13, SLC25A18, SLC25A19, SLC25A21, SLC25A22, SLC25A3, SLC25A33, SLC25A4, SLC25A5, SLC25A6, SLC2A1, SLC37A4, SLC39A7, SLC3A2, SLC7A5, SLIT2, SMARCA5, SMARCC1, SMC2,
SMC3, SMC4, SNRNP200, SNRPF, SPTLC1, SQOR, SQSTM1, SRPRB, SRSF2, SSR1, SSR3, SSR4, ST13, STAT1, STAT2, STAT3, STIP1, STOML2, STT3A, STUB1, SUCLG1, SV2A, SYNGR1, SYNJ2BP, TAF1,
TAGLN2, TARS2, TCP1, TECR, TFRC, THOC2, TIMM10, TIMM13, TIMM23, TIMM50, TIMMDC1, TM9SF2, TMED10, TMED2, TMEM109, TMEM205, TMEM33, TMPO, TMX1, TNPO2, TNPO3, TNS2, TOMM22, TOMM70, TOP1,
TOP2A, TP53, TRAFD1, TRAP1, TRIM28, TRMT1L, TRRAP, TTC1, TTC27, TUBA1A, TUBA1B, TUBA1C, TUBA4A, TUBB, TUBB2A, TUBB2B, TUBB3, TUBB4A, TUBB4B, TUBB6, TUBG1, TUBGCP2, TXN, U2SURP, UBC,
UBE2C, UBE2S, UBE3C, UBR2, UFL1, UQCRC1, UQCRC2, USP7, VAMP3, VAPA, VAT1, VCP, VDAC1, VDAC2, VIM, WDR6, WDR77, XPO1, XPO5, XPOT, XRCC5, XRCC6, XRN1, YBX1, YWHAB,
YWHAE, YWHAQ, YWHAZ, ZMPSTE24, ZNF121, ZNF281, ZNG1F
